Organism: Sus scrofa
Source: Gene Ontology annotations
Aspect: biological process
Evidence codes: IBA biological aspect of ancestor

Genes annotated directly (2):
- TRPM8 (transient receptor potential cation channel subfamily M member 8): involved in, IBA
- TRPA1 (transient receptor potential cation channel subfamily A member 1): involved in, IBA

Further genes annotated to more specific terms (1):
- GRIK2 (glutamate ionotropic receptor kainate type subunit 2)

GO term: thermoception
The series of events required for an organism to receive a temperature stimulus, convert it to a molecular signal, and recognize and characterize the signal. Thermoception in larger animals is mainly done in the skin; mammals have at least two types of sensor, for detecting heat (temperatures above body temperature) and cold (temperatures below body temperature).
Identifier: GO:0050955
Synonyms: thermoreception
Parent terms: is a sensory perception of temperature stimulus
Child terms with annotated genes: detection of temperature stimulus involved in thermoception (1); sensory perception of cold stimulus (1)
